Curated gene-disease associations, DisGeNET
Organism: Homo sapiens

Increased serum lactate: GOT2
Increased susceptibility to fractures: NBAS
Increased susceptibility to malignancy: UNC13D
Increased susceptibility to schizophrenia: PLP1
Indifference to Pain, Congenital, Autosomal Recessive: SCN9A
Indirect Hyperbilirubinemia, Neonatal: IKBKB, NCOR1, UGT1A1
Indolent Systemic Mastocytosis: KIT, HMOX1
Infant Death: SMN1, TRPM7
Infant Gynecomastia: PRL
Infant, Premature, Diseases: ACE
Infantile Globoid Cell Leukodystrophy: GALC, PSAP
Infantile Neuroaxonal Dystrophy: PLA2G6, NAGA, TECPR2
Infantile Sandhoff Disease: HEXB
Infantile Sialic Acid Storage Disease: SLC17A5, GNE
Infantile convulsions and paroxysmal choreoathetosis, familial (disorder): PRRT2, SCN8A
Infantile encephalopathy: IDH3A
Infantile hemangioma: FLT4
Infantile hypophosphatasia: ALPL
Infantile myofibromatosis: PDGFRB, NOTCH3
Infantile nystagmus: AHR, FRMD7
Infantile onset spinocerebellar ataxia: TWNK
Infantile paralysis: PVR
Infantile-onset mesial temporal lobe epilepsy with severe cognitive regression: TNK2
Infarction: CSF3, PRL
Infection by Trichuris trichiura: IFNG, MPO
Infection caused by Norovirus: FUT2
Infection of amniotic cavity: IL1A
Infections, Arenavirus: TFRC
Infections, Calicivirus: FUT2
Inflammatory Bowel Disease 10: ATG16L1
Inflammatory Bowel Disease 13: ABCB1
Inflammatory Bowel Disease 14: IRF5
Inflammatory Bowel Disease 17: IL23R
Inflammatory Bowel Disease 19: IRGM
Inflammatory Breast Carcinoma: ALK
Inflammatory linear verrucous epidermal nevus: HRAS, KRAS, NRAS
Infusion pump Alert priority PN: USB1
Inguinal Hernia, Direct: TGFBR2
Inguinal Hernia, Indirect: TGFBR2
Inherited Factor II deficiency: F2
